# Zfp281

Organism: Mus musculus
Source: miEAA, TransmiR Transcription factors precursor

microRNAs (683):
mmu-let-7a-2, mmu-let-7b, mmu-let-7c-2, mmu-let-7e, mmu-let-7f-2, mmu-let-7g, mmu-let-7i, mmu-mir-100, mmu-mir-101a, mmu-mir-101c, mmu-mir-103-1, mmu-mir-106a, mmu-mir-106b, mmu-mir-107, mmu-mir-10b, mmu-mir-1188, mmu-mir-1190, mmu-mir-1191b, mmu-mir-1195, mmu-mir-1198, mmu-mir-1199, mmu-mir-12178, mmu-mir-12180, mmu-mir-12181, mmu-mir-12186,
mmu-mir-12187, mmu-mir-12191, mmu-mir-12192, mmu-mir-12193, mmu-mir-12194, mmu-mir-12197, mmu-mir-12201, mmu-mir-12202, mmu-mir-1224, mmu-mir-1231, mmu-mir-124-1, mmu-mir-124-2, mmu-mir-124-3, mmu-mir-1247, mmu-mir-1249, mmu-mir-125a, mmu-mir-125b-1, mmu-mir-125b-2, mmu-mir-126a, mmu-mir-128-1, mmu-mir-128-2, mmu-mir-1291, mmu-mir-130a, mmu-mir-130c, mmu-mir-132,
mmu-mir-133a-2, mmu-mir-135b, mmu-mir-141, mmu-mir-142a, mmu-mir-142b, mmu-mir-143, mmu-mir-145a, mmu-mir-146b, mmu-mir-148a, mmu-mir-149, mmu-mir-150, mmu-mir-153, mmu-mir-15a, mmu-mir-15b, mmu-mir-16-1, mmu-mir-16-2, mmu-mir-1668, mmu-mir-17, mmu-mir-181c, mmu-mir-181d, mmu-mir-182, mmu-mir-183, mmu-mir-1839, mmu-mir-1843a, mmu-mir-1843b,
mmu-mir-186, mmu-mir-188, mmu-mir-1892, mmu-mir-1893, mmu-mir-1894, mmu-mir-1898, mmu-mir-18a, mmu-mir-18b, mmu-mir-1900, mmu-mir-1901, mmu-mir-1903, mmu-mir-1904, mmu-mir-1905, mmu-mir-1906-1, mmu-mir-1907, mmu-mir-190a, mmu-mir-191, mmu-mir-1927, mmu-mir-1929, mmu-mir-1931, mmu-mir-1933, mmu-mir-1934, mmu-mir-1938, mmu-mir-193a, mmu-mir-193b,
mmu-mir-1945, mmu-mir-1946b, mmu-mir-1948, mmu-mir-1950, mmu-mir-1951, mmu-mir-1955, mmu-mir-1956, mmu-mir-195a, mmu-mir-1960, mmu-mir-1962, mmu-mir-1963, mmu-mir-1966, mmu-mir-1967, mmu-mir-1968, mmu-mir-196a-1, mmu-mir-196b, mmu-mir-1970b, mmu-mir-1982, mmu-mir-199b, mmu-mir-19a, mmu-mir-19b-1, mmu-mir-19b-2, mmu-mir-1a-1, mmu-mir-1b, mmu-mir-200a,
mmu-mir-200b, mmu-mir-200c, mmu-mir-203, mmu-mir-203b, mmu-mir-204, mmu-mir-205, mmu-mir-207, mmu-mir-208b, mmu-mir-20a, mmu-mir-20b, mmu-mir-210, mmu-mir-211, mmu-mir-212, mmu-mir-218-2, mmu-mir-219a-1, mmu-mir-219b, mmu-mir-219c, mmu-mir-21a, mmu-mir-21b, mmu-mir-22, mmu-mir-23a, mmu-mir-23b, mmu-mir-24-1, mmu-mir-24-2, mmu-mir-25,
mmu-mir-26a-1, mmu-mir-26a-2, mmu-mir-26b, mmu-mir-27a, mmu-mir-27b, mmu-mir-2861, mmu-mir-28a, mmu-mir-28c, mmu-mir-290a, mmu-mir-291a, mmu-mir-291b, mmu-mir-292a, mmu-mir-293, mmu-mir-294, mmu-mir-295, mmu-mir-297a-1, mmu-mir-297a-2, mmu-mir-297a-3, mmu-mir-297a-4, mmu-mir-297b, mmu-mir-297c, mmu-mir-29b-2, mmu-mir-29c, mmu-mir-301a, mmu-mir-3057,
mmu-mir-3058, mmu-mir-3060, mmu-mir-3062, mmu-mir-3063, mmu-mir-3064, mmu-mir-3067, mmu-mir-3075, mmu-mir-3076, mmu-mir-3077, mmu-mir-3078, mmu-mir-3079, mmu-mir-3080, mmu-mir-3081, mmu-mir-3083, mmu-mir-3083b, mmu-mir-3084-1, mmu-mir-3084-2, mmu-mir-3086, mmu-mir-3088, mmu-mir-3089, mmu-mir-3092, mmu-mir-3093, mmu-mir-3094, mmu-mir-3095, mmu-mir-3097,
mmu-mir-3098, mmu-mir-3099, mmu-mir-30c-1, mmu-mir-30e, mmu-mir-3100, mmu-mir-3101, mmu-mir-3102, mmu-mir-3103, mmu-mir-3106, mmu-mir-3108, mmu-mir-3109, mmu-mir-3112, mmu-mir-3113, mmu-mir-3154, mmu-mir-32, mmu-mir-320, mmu-mir-322, mmu-mir-324, mmu-mir-326, mmu-mir-33, mmu-mir-330, mmu-mir-335, mmu-mir-338, mmu-mir-339, mmu-mir-341,
mmu-mir-343, mmu-mir-345, mmu-mir-346, mmu-mir-3473d, mmu-mir-3473e, mmu-mir-3473f, mmu-mir-3473g, mmu-mir-3474, mmu-mir-34b, mmu-mir-34c, mmu-mir-351, mmu-mir-3535, mmu-mir-3547, mmu-mir-3569, mmu-mir-362, mmu-mir-363, mmu-mir-365-1, mmu-mir-369, mmu-mir-378a, mmu-mir-3960, mmu-mir-3967, mmu-mir-3971, mmu-mir-409, mmu-mir-410, mmu-mir-412,
mmu-mir-423, mmu-mir-425, mmu-mir-429, mmu-mir-449a, mmu-mir-449b, mmu-mir-449c, mmu-mir-450a-1, mmu-mir-450a-2, mmu-mir-450b, mmu-mir-455, mmu-mir-466a, mmu-mir-466b-1, mmu-mir-466b-2, mmu-mir-466b-3, mmu-mir-466b-4, mmu-mir-466b-5, mmu-mir-466b-6, mmu-mir-466b-7, mmu-mir-466b-8, mmu-mir-466c-1, mmu-mir-466c-2, mmu-mir-466c-3, mmu-mir-466d, mmu-mir-466e, mmu-mir-466f-1,
mmu-mir-466f-2, mmu-mir-466f-3, mmu-mir-466g, mmu-mir-466h, mmu-mir-466l, mmu-mir-466m, mmu-mir-466n, mmu-mir-466o, mmu-mir-466p, mmu-mir-466q, mmu-mir-467a-1, mmu-mir-467a-10, mmu-mir-467a-2, mmu-mir-467a-3, mmu-mir-467a-4, mmu-mir-467a-5, mmu-mir-467a-6, mmu-mir-467a-7, mmu-mir-467a-8, mmu-mir-467a-9, mmu-mir-467b, mmu-mir-467c, mmu-mir-467d, mmu-mir-467e, mmu-mir-483,
mmu-mir-484, mmu-mir-486a, mmu-mir-486b, mmu-mir-488, mmu-mir-489, mmu-mir-491, mmu-mir-497a, mmu-mir-500, mmu-mir-501, mmu-mir-503, mmu-mir-5046, mmu-mir-505, mmu-mir-5098, mmu-mir-5100, mmu-mir-5104b, mmu-mir-5106, mmu-mir-5112, mmu-mir-5113, mmu-mir-5114, mmu-mir-5116, mmu-mir-5120, mmu-mir-5121, mmu-mir-5122, mmu-mir-5123, mmu-mir-5125,
mmu-mir-5129, mmu-mir-5130, mmu-mir-5133, mmu-mir-5134, mmu-mir-5135, mmu-mir-5136, mmu-mir-532, mmu-mir-541, mmu-mir-542, mmu-mir-546, mmu-mir-551b, mmu-mir-5615-1, mmu-mir-5617, mmu-mir-5618, mmu-mir-5619, mmu-mir-5620, mmu-mir-5621, mmu-mir-5623, mmu-mir-5627, mmu-mir-568, mmu-mir-592, mmu-mir-598, mmu-mir-615, mmu-mir-6236, mmu-mir-6241,
mmu-mir-6335, mmu-mir-6345, mmu-mir-6351, mmu-mir-6352, mmu-mir-6353, mmu-mir-6367, mmu-mir-6369, mmu-mir-6374, mmu-mir-6383, mmu-mir-6387, mmu-mir-6391, mmu-mir-6392, mmu-mir-6394, mmu-mir-6400, mmu-mir-6402, mmu-mir-6403, mmu-mir-6405, mmu-mir-6409, mmu-mir-6413, mmu-mir-6418, mmu-mir-652, mmu-mir-653, mmu-mir-6537, mmu-mir-6538, mmu-mir-6539,
mmu-mir-6540, mmu-mir-6541, mmu-mir-6546, mmu-mir-664, mmu-mir-669a-1, mmu-mir-669a-10, mmu-mir-669a-11, mmu-mir-669a-12, mmu-mir-669a-2, mmu-mir-669a-3, mmu-mir-669a-4, mmu-mir-669a-5, mmu-mir-669a-6, mmu-mir-669a-7, mmu-mir-669a-8, mmu-mir-669a-9, mmu-mir-669b, mmu-mir-669c, mmu-mir-669d, mmu-mir-669d-2, mmu-mir-669e, mmu-mir-669f, mmu-mir-669g, mmu-mir-669h, mmu-mir-669i,
mmu-mir-669j, mmu-mir-669k, mmu-mir-669l, mmu-mir-669m-1, mmu-mir-669m-2, mmu-mir-669o, mmu-mir-669p-1, mmu-mir-669p-2, mmu-mir-670, mmu-mir-6715, mmu-mir-672, mmu-mir-676, mmu-mir-6769b, mmu-mir-678, mmu-mir-686, mmu-mir-688, mmu-mir-6896, mmu-mir-6897, mmu-mir-6898, mmu-mir-6899, mmu-mir-690, mmu-mir-6900, mmu-mir-6901, mmu-mir-6902, mmu-mir-6904,
mmu-mir-6905, mmu-mir-6906, mmu-mir-6907, mmu-mir-6910, mmu-mir-6914, mmu-mir-6915, mmu-mir-6917, mmu-mir-6918, mmu-mir-6919, mmu-mir-692-2, mmu-mir-6921, mmu-mir-6922, mmu-mir-6924, mmu-mir-6925, mmu-mir-6926, mmu-mir-6927, mmu-mir-6928, mmu-mir-693, mmu-mir-6930, mmu-mir-6931, mmu-mir-6932, mmu-mir-6934, mmu-mir-6935, mmu-mir-6937, mmu-mir-6938,
mmu-mir-6939, mmu-mir-694, mmu-mir-6941, mmu-mir-6942, mmu-mir-6943, mmu-mir-6944, mmu-mir-6945, mmu-mir-6946, mmu-mir-6947, mmu-mir-6948, mmu-mir-695, mmu-mir-6950, mmu-mir-6951, mmu-mir-6953, mmu-mir-6955, mmu-mir-6956, mmu-mir-6957, mmu-mir-6958, mmu-mir-6959, mmu-mir-6960, mmu-mir-6961, mmu-mir-6963, mmu-mir-6964, mmu-mir-6965, mmu-mir-6966,
mmu-mir-6967-1, mmu-mir-6967-2, mmu-mir-6968, mmu-mir-697, mmu-mir-6970, mmu-mir-6971, mmu-mir-6973a, mmu-mir-6973b, mmu-mir-6975, mmu-mir-6976, mmu-mir-6977, mmu-mir-6979, mmu-mir-698, mmu-mir-6980, mmu-mir-6981, mmu-mir-6982, mmu-mir-6984, mmu-mir-6986, mmu-mir-6987, mmu-mir-6988, mmu-mir-6989, mmu-mir-6990, mmu-mir-6991, mmu-mir-6992, mmu-mir-6993,
mmu-mir-6994, mmu-mir-6995, mmu-mir-6997, mmu-mir-6998, mmu-mir-6999, mmu-mir-700, mmu-mir-7000, mmu-mir-7001, mmu-mir-7004, mmu-mir-7005, mmu-mir-7006, mmu-mir-7009, mmu-mir-701, mmu-mir-7011, mmu-mir-7012, mmu-mir-7013, mmu-mir-7014, mmu-mir-7015, mmu-mir-7016, mmu-mir-7017, mmu-mir-7018, mmu-mir-702, mmu-mir-7020, mmu-mir-7022, mmu-mir-7023,
mmu-mir-7024, mmu-mir-7025, mmu-mir-7026, mmu-mir-7027, mmu-mir-7028, mmu-mir-7029, mmu-mir-7031, mmu-mir-7032, mmu-mir-7034, mmu-mir-7035, mmu-mir-7036a, mmu-mir-7036b, mmu-mir-7039, mmu-mir-704, mmu-mir-7040, mmu-mir-7042, mmu-mir-7044, mmu-mir-7045, mmu-mir-7046, mmu-mir-7047, mmu-mir-7048, mmu-mir-7049, mmu-mir-705, mmu-mir-7051, mmu-mir-7052,
mmu-mir-7053, mmu-mir-7054, mmu-mir-7055, mmu-mir-7056, mmu-mir-7057, mmu-mir-7059, mmu-mir-706, mmu-mir-7061, mmu-mir-7063, mmu-mir-7065, mmu-mir-7066, mmu-mir-7067, mmu-mir-7068, mmu-mir-7069, mmu-mir-707, mmu-mir-7071, mmu-mir-7072, mmu-mir-7073, mmu-mir-7074, mmu-mir-7075, mmu-mir-7076, mmu-mir-7077, mmu-mir-7078, mmu-mir-708, mmu-mir-7080,
mmu-mir-7081, mmu-mir-7082, mmu-mir-7083, mmu-mir-7084, mmu-mir-7087, mmu-mir-7089, mmu-mir-709, mmu-mir-7090, mmu-mir-7091, mmu-mir-7093, mmu-mir-7115, mmu-mir-7116, mmu-mir-7117, mmu-mir-7118, mmu-mir-719, mmu-mir-721, mmu-mir-7211, mmu-mir-7214, mmu-mir-7216, mmu-mir-7219, mmu-mir-7220, mmu-mir-7223, mmu-mir-7224, mmu-mir-7225, mmu-mir-7226,
mmu-mir-7227, mmu-mir-7229, mmu-mir-7231, mmu-mir-7235, mmu-mir-7236, mmu-mir-7237, mmu-mir-7243, mmu-mir-744, mmu-mir-7578, mmu-mir-759, mmu-mir-760, mmu-mir-761, mmu-mir-762, mmu-mir-7648, mmu-mir-7653, mmu-mir-7655, mmu-mir-7659, mmu-mir-7660, mmu-mir-7661, mmu-mir-7663, mmu-mir-7664, mmu-mir-7665, mmu-mir-7666, mmu-mir-7667, mmu-mir-7668,
mmu-mir-7669, mmu-mir-7670, mmu-mir-7671, mmu-mir-7672, mmu-mir-7674, mmu-mir-7675, mmu-mir-7677, mmu-mir-7679, mmu-mir-7682, mmu-mir-7687, mmu-mir-7688, mmu-mir-770, mmu-mir-7a-1, mmu-mir-7a-2, mmu-mir-7b, mmu-mir-804, mmu-mir-8090, mmu-mir-8092, mmu-mir-8093, mmu-mir-8094, mmu-mir-8095, mmu-mir-8098, mmu-mir-8099-2, mmu-mir-8100, mmu-mir-8101,
mmu-mir-8102, mmu-mir-8103, mmu-mir-8104, mmu-mir-8106, mmu-mir-8107, mmu-mir-8108, mmu-mir-8111, mmu-mir-8112, mmu-mir-8114, mmu-mir-8115, mmu-mir-8116, mmu-mir-8118, mmu-mir-8119, mmu-mir-8120, mmu-mir-872, mmu-mir-873a, mmu-mir-876, mmu-mir-877, mmu-mir-9-1, mmu-mir-9-2, mmu-mir-9-3, mmu-mir-92a-1, mmu-mir-92a-2, mmu-mir-93, mmu-mir-935,
mmu-mir-96, mmu-mir-9718, mmu-mir-9768, mmu-mir-9769, mmu-mir-98, mmu-mir-99b, mmu-mir-9b-1, mmu-mir-9b-3
